# frontotemporal dementia and/or amyotrophic lateral sclerosis 5

Organism: Homo sapiens
Source: GenCC gene-disease validity submissions

Genes (1):
- CCNF (cyclin F): limited (autosomal dominant, ClinGen) PMID:27080313 PMID:28281833; strong (autosomal dominant, Labcorp Genetics (formerly Invitae)) PMID:27080313 PMID:28281833

Identifier: MONDO:0030875
